Organism: Homo sapiens
Source: miEAA, KEGG mature

microRNAs (1542):
hsa-miR-4748, hsa-miR-7111-3p, hsa-miR-1587, hsa-miR-422a, hsa-miR-891a-3p, hsa-miR-521, hsa-miR-548x-5p, hsa-miR-4736, hsa-miR-6739-5p, hsa-miR-5681a, hsa-miR-4692, hsa-miR-621, hsa-miR-6819-5p, hsa-miR-2115-3p, hsa-miR-8485, hsa-miR-23a-5p, hsa-miR-1229-5p, hsa-miR-3145-3p, hsa-miR-3199, hsa-miR-4723-5p, hsa-miR-133a-5p, hsa-miR-6072, hsa-miR-5587-3p, hsa-miR-573, hsa-miR-6832-3p,
hsa-miR-4668-3p, hsa-miR-4728-5p, hsa-miR-569, hsa-miR-122-5p, hsa-miR-548at-3p, hsa-miR-503-5p, hsa-miR-3179, hsa-miR-4676-5p, hsa-miR-520c-5p, hsa-miR-3616-3p, hsa-miR-302f, hsa-miR-6859-5p, hsa-miR-548d-5p, hsa-miR-378e, hsa-miR-519b-3p, hsa-miR-3689d, hsa-miR-6732-5p, hsa-miR-203a-5p, hsa-miR-6778-3p, hsa-miR-4482-5p, hsa-miR-2276-5p, hsa-miR-199b-5p, hsa-miR-423-5p, hsa-miR-1180-3p, hsa-miR-6845-5p,
hsa-miR-3652, hsa-miR-486-5p, hsa-miR-4697-5p, hsa-miR-22-3p, hsa-miR-6790-3p, hsa-miR-3692-3p, hsa-miR-125a-3p, hsa-miR-1267, hsa-miR-6818-5p, hsa-miR-6769a-3p, hsa-miR-6885-3p, hsa-miR-6875-5p, hsa-miR-6766-5p, hsa-miR-146b-3p, hsa-miR-3615, hsa-miR-4433a-3p, hsa-miR-193b-3p, hsa-miR-8080, hsa-miR-519c-3p, hsa-miR-4793-3p, hsa-miR-424-5p, hsa-miR-3651, hsa-miR-5007-5p, hsa-miR-6513-3p, hsa-miR-6819-3p,
hsa-miR-4720-5p, hsa-miR-548ae-5p, hsa-let-7a-5p, hsa-miR-520a-3p, hsa-miR-141-3p, hsa-miR-4540, hsa-miR-4731-3p, hsa-miR-34a-3p, hsa-miR-6513-5p, hsa-miR-4482-3p, hsa-miR-6508-3p, hsa-miR-6859-3p, hsa-miR-1253, hsa-miR-92b-3p, hsa-miR-4438, hsa-miR-6502-3p, hsa-miR-4645-5p, hsa-miR-5696, hsa-miR-3688-3p, hsa-miR-6512-5p, hsa-miR-320b, hsa-miR-6751-3p, hsa-miR-5010-3p, hsa-miR-4673, hsa-miR-3163,
hsa-miR-1279, hsa-miR-548u, hsa-miR-4735-3p, hsa-miR-6783-5p, hsa-miR-559, hsa-miR-132-3p, hsa-miR-34c-3p, hsa-miR-6794-3p, hsa-miR-5588-5p, hsa-miR-1908-5p, hsa-miR-27a-5p, hsa-miR-4524a-5p, hsa-miR-6872-3p, hsa-miR-4420, hsa-miR-5739, hsa-miR-199b-3p, hsa-miR-199a-3p, hsa-miR-6726-5p, hsa-miR-876-5p, hsa-miR-6516-5p, hsa-miR-6751-5p, hsa-miR-3180-5p, hsa-miR-3927-5p, hsa-miR-6827-3p, hsa-miR-520g-5p,
hsa-miR-3529-3p, hsa-miR-3616-5p, hsa-miR-660-3p, hsa-miR-324-5p, hsa-miR-221-3p, hsa-miR-378a-3p, hsa-miR-597-3p, hsa-miR-9-5p, hsa-miR-3180, hsa-miR-3177-3p, hsa-miR-875-3p, hsa-miR-3944-5p, hsa-miR-610, hsa-miR-4279, hsa-miR-4677-3p, hsa-miR-200b-5p, hsa-miR-24-3p, hsa-miR-4778-3p, hsa-miR-4679, hsa-miR-548b-3p, hsa-miR-495-3p, hsa-miR-1295b-3p, hsa-miR-3129-5p, hsa-miR-6734-3p, hsa-miR-1914-3p,
hsa-miR-4257, hsa-miR-3654, hsa-miR-6812-5p, hsa-miR-4768-3p, hsa-miR-3916, hsa-miR-1184, hsa-miR-4656, hsa-miR-3667-3p, hsa-miR-6878-5p, hsa-miR-346, hsa-miR-597-5p, hsa-miR-98-5p, hsa-miR-6754-3p, hsa-miR-6805-5p, hsa-miR-6870-3p, hsa-miR-181d-5p, hsa-miR-3613-3p, hsa-miR-4740-3p, hsa-miR-3167, hsa-miR-485-5p, hsa-miR-5194, hsa-miR-3122, hsa-miR-6752-3p, hsa-miR-548g-3p, hsa-miR-153-3p,
hsa-miR-548ab, hsa-miR-6780b-5p, hsa-miR-135a-5p, hsa-miR-500a-5p, hsa-miR-6501-5p, hsa-miR-6770-5p, hsa-miR-31-3p, hsa-miR-4782-5p, hsa-miR-7110-5p, hsa-miR-582-3p, hsa-miR-590-5p, hsa-miR-3157-5p, hsa-miR-526b-3p, hsa-miR-4318, hsa-miR-6750-5p, hsa-miR-6768-5p, hsa-miR-6810-3p, hsa-miR-3689b-5p, hsa-miR-4674, hsa-miR-4508, hsa-miR-7156-3p, hsa-miR-7112-5p, hsa-miR-23b-5p, hsa-miR-378i, hsa-miR-3176,
hsa-miR-620, hsa-miR-6834-5p, hsa-miR-518f-3p, hsa-miR-4705, hsa-miR-3691-5p, hsa-miR-431-5p, hsa-miR-1307-3p, hsa-miR-4455, hsa-miR-545-3p, hsa-miR-3605-5p, hsa-miR-519e-5p, hsa-miR-5706, hsa-miR-6808-3p, hsa-miR-3170, hsa-miR-7-1-3p, hsa-miR-3173-5p, hsa-miR-1304-5p, hsa-miR-138-5p, hsa-miR-3973, hsa-miR-6883-3p, hsa-miR-6801-3p, hsa-miR-6782-5p, hsa-miR-432-5p, hsa-miR-192-3p, hsa-miR-4424,
hsa-miR-3913-5p, hsa-miR-548aj-5p, hsa-miR-640, hsa-miR-585-5p, hsa-miR-190a-3p, hsa-miR-4706, hsa-miR-4659a-5p, hsa-miR-6506-5p, hsa-miR-4270, hsa-miR-6769b-5p, hsa-miR-665, hsa-miR-522-5p, hsa-miR-5581-5p, hsa-miR-4302, hsa-miR-33a-3p, hsa-miR-3124-3p, hsa-miR-452-3p, hsa-miR-642b-3p, hsa-miR-6878-3p, hsa-miR-513a-3p, hsa-miR-4477a, hsa-miR-4660, hsa-miR-2392, hsa-miR-4715-3p, hsa-miR-3614-5p,
hsa-miR-548ac, hsa-miR-6779-5p, hsa-miR-6789-3p, hsa-miR-628-5p, hsa-miR-330-3p, hsa-miR-708-5p, hsa-miR-518d-5p, hsa-miR-4725-5p, hsa-miR-148a-5p, hsa-miR-4293, hsa-miR-338-3p, hsa-miR-383-3p, hsa-miR-142-3p, hsa-miR-520a-5p, hsa-miR-5689, hsa-miR-625-3p, hsa-miR-1248, hsa-miR-548as-3p, hsa-miR-532-5p, hsa-miR-3976, hsa-miR-1205, hsa-miR-4446-3p, hsa-miR-4478, hsa-miR-4319, hsa-miR-4517,
hsa-miR-525-3p, hsa-miR-6787-5p, hsa-miR-518a-5p, hsa-miR-6771-3p, hsa-miR-4741, hsa-miR-4639-3p, hsa-miR-197-3p, hsa-let-7a-2-3p, hsa-miR-4766-5p, hsa-miR-4694-5p, hsa-miR-4311, hsa-miR-4731-5p, hsa-miR-6804-3p, hsa-miR-589-3p, hsa-miR-371b-5p, hsa-miR-877-3p, hsa-miR-921, hsa-miR-15b-5p, hsa-miR-215-3p, hsa-miR-3689e, hsa-miR-548ay-5p, hsa-miR-337-3p, hsa-miR-1249-3p, hsa-miR-520f-3p, hsa-miR-935,
hsa-miR-4762-5p, hsa-miR-4651, hsa-miR-6881-5p, hsa-miR-196a-3p, hsa-miR-7110-3p, hsa-miR-6808-5p, hsa-miR-4662a-3p, hsa-miR-651-3p, hsa-miR-4670-3p, hsa-miR-4695-5p, hsa-miR-585-3p, hsa-miR-6721-5p, hsa-miR-619-5p, hsa-miR-3164, hsa-miR-6738-5p, hsa-miR-3150b-3p, hsa-miR-3128, hsa-miR-5683, hsa-miR-412-3p, hsa-miR-30c-2-3p, hsa-miR-1343-5p, hsa-miR-500a-3p, hsa-miR-4495, hsa-miR-3622b-3p, hsa-miR-3142,
hsa-miR-4456, hsa-miR-675-5p, hsa-miR-448, hsa-miR-6855-5p, hsa-miR-646, hsa-miR-410-3p, hsa-miR-548o-5p, hsa-miR-16-5p, hsa-miR-3157-3p, hsa-miR-6759-5p, hsa-miR-371a-5p, hsa-miR-4711-5p, hsa-miR-600, hsa-let-7f-5p, hsa-miR-520b-3p, hsa-miR-127-5p, hsa-miR-493-5p, hsa-miR-548as-5p, hsa-miR-130b-5p, hsa-miR-216a-3p, hsa-miR-4454, hsa-miR-329-3p, hsa-miR-3161, hsa-miR-4428, hsa-miR-6801-5p,
hsa-miR-519a-3p, hsa-miR-186-5p, hsa-miR-4725-3p, hsa-miR-4776-5p, hsa-miR-140-3p, hsa-miR-519c-5p, hsa-miR-3137, hsa-miR-4671-3p, hsa-miR-6777-5p, hsa-miR-4282, hsa-miR-2909, hsa-miR-3943, hsa-miR-423-3p, hsa-miR-30b-5p, hsa-miR-30b-3p, hsa-miR-513b-3p, hsa-miR-580-3p, hsa-miR-4643, hsa-miR-146b-5p, hsa-miR-7158-3p, hsa-miR-382-3p, hsa-miR-548k, hsa-miR-6861-5p, hsa-miR-7703, hsa-miR-3622b-5p,
hsa-miR-6737-5p, hsa-miR-548au-5p, hsa-miR-223-3p, hsa-miR-6809-5p, hsa-miR-6824-3p, hsa-miR-6847-5p, hsa-miR-3689a-5p, hsa-miR-126-3p, hsa-miR-6842-5p, hsa-miR-6873-3p, hsa-miR-3927-3p, hsa-miR-616-5p, hsa-miR-4325, hsa-miR-1909-3p, hsa-miR-154-5p, hsa-miR-3150a-3p, hsa-miR-632, hsa-miR-3120-5p, hsa-miR-6514-3p, hsa-miR-3612, hsa-miR-5572, hsa-miR-146a-5p, hsa-miR-1306-5p, hsa-miR-5000-5p, hsa-miR-1305,
hsa-miR-6867-3p, hsa-miR-4253, hsa-miR-3182, hsa-miR-202-3p, hsa-miR-105-5p, hsa-miR-766-5p, hsa-miR-33b-3p, hsa-miR-3606-5p, hsa-miR-650, hsa-miR-3155a, hsa-miR-6774-3p, hsa-miR-134-5p, hsa-miR-5008-5p, hsa-miR-6754-5p, hsa-miR-4738-3p, hsa-miR-654-5p, hsa-miR-494-5p, hsa-miR-552-5p, hsa-miR-455-5p, hsa-miR-873-5p, hsa-miR-8062, hsa-miR-7162-5p, hsa-miR-5699-5p, hsa-miR-3619-5p, hsa-miR-6732-3p,
hsa-miR-3125, hsa-miR-149-5p, hsa-miR-155-5p, hsa-miR-6128, hsa-miR-662, hsa-miR-7845-5p, hsa-miR-193b-5p, hsa-miR-517-5p, hsa-miR-197-5p, hsa-miR-762, hsa-miR-636, hsa-miR-4721, hsa-miR-323b-5p, hsa-miR-501-3p, hsa-miR-4675, hsa-miR-6860, hsa-miR-5089-5p, hsa-let-7i-3p, hsa-miR-4775, hsa-miR-499b-3p, hsa-miR-3194-5p, hsa-miR-3162-5p, hsa-miR-2113, hsa-miR-518b, hsa-miR-548ad-5p,
hsa-miR-6873-5p, hsa-miR-548ar-3p, hsa-miR-320a-3p, hsa-miR-3120-3p, hsa-miR-29a-5p, hsa-miR-510-5p, hsa-miR-1294, hsa-miR-6890-5p, hsa-miR-532-3p, hsa-miR-4800-5p, hsa-miR-4781-5p, hsa-miR-1228-3p, hsa-miR-4448, hsa-miR-548b-5p, hsa-miR-625-5p, hsa-miR-3714, hsa-miR-708-3p, hsa-miR-1255b-5p, hsa-miR-367-5p, hsa-miR-5702, hsa-miR-2110, hsa-miR-575, hsa-miR-760, hsa-miR-6833-5p, hsa-miR-8054,
hsa-miR-548az-5p, hsa-miR-4789-5p, hsa-miR-6831-5p, hsa-miR-7111-5p, hsa-miR-520h, hsa-miR-550a-3p, hsa-miR-6845-3p, hsa-miR-383-5p, hsa-miR-4691-3p, hsa-miR-548h-5p, hsa-miR-548av-3p, hsa-miR-30a-5p, hsa-miR-1179, hsa-miR-505-5p, hsa-miR-577, hsa-miR-1252-3p, hsa-miR-939-5p, hsa-miR-548a-5p, hsa-miR-1208, hsa-miR-144-5p, hsa-miR-218-1-3p, hsa-miR-4469, hsa-miR-4672, hsa-miR-5685, hsa-miR-19b-3p,
hsa-miR-6883-5p, hsa-miR-6722-3p, hsa-miR-32-5p, hsa-miR-4755-3p, hsa-miR-488-5p, hsa-miR-3130-5p, hsa-miR-548g-5p, hsa-miR-6876-5p, hsa-miR-145-5p, hsa-miR-548e-5p, hsa-miR-4749-5p, hsa-miR-4493, hsa-miR-4278, hsa-miR-455-3p, hsa-miR-30c-1-3p, hsa-miR-149-3p, hsa-miR-367-3p, hsa-miR-4795-5p, hsa-miR-10a-3p, hsa-miR-922, hsa-miR-4680-5p, hsa-miR-4470, hsa-miR-3155b, hsa-miR-145-3p, hsa-miR-6741-3p,
hsa-miR-4709-3p, hsa-miR-329-5p, hsa-miR-19a-3p, hsa-miR-3189-3p, hsa-miR-4316, hsa-miR-8052, hsa-miR-18a-3p, hsa-miR-612, hsa-miR-6077, hsa-miR-542-5p, hsa-miR-6814-5p, hsa-miR-3917, hsa-miR-106b-5p, hsa-miR-4284, hsa-miR-6504-3p, hsa-miR-466, hsa-miR-4768-5p, hsa-miR-6792-3p, hsa-miR-4276, hsa-miR-3658, hsa-miR-499a-3p, hsa-miR-3919, hsa-miR-8075, hsa-miR-548y, hsa-miR-6847-3p,
hsa-miR-583, hsa-miR-6888-5p, hsa-miR-1244, hsa-miR-3689a-3p, hsa-miR-3609, hsa-miR-1272, hsa-miR-6759-3p, hsa-miR-592, hsa-miR-6836-3p, hsa-miR-548e-3p, hsa-miR-4663, hsa-miR-6764-3p, hsa-miR-3154, hsa-miR-5011-5p, hsa-miR-5590-5p, hsa-miR-150-5p, hsa-miR-4666a-5p, hsa-miR-504-5p, hsa-miR-154-3p, hsa-miR-548bb-3p, hsa-miR-567, hsa-miR-130a-5p, hsa-miR-19b-1-5p, hsa-miR-6803-5p, hsa-miR-6728-3p,
hsa-miR-5591-5p, hsa-miR-576-3p, hsa-miR-4735-5p, hsa-miR-6822-5p, hsa-let-7g-3p, hsa-miR-483-3p, hsa-miR-6715b-3p, hsa-miR-6800-3p, hsa-miR-10a-5p, hsa-miR-641, hsa-miR-6745, hsa-miR-7854-3p, hsa-miR-4649-3p, hsa-miR-221-5p, hsa-miR-182-3p, hsa-miR-296-3p, hsa-miR-4799-3p, hsa-miR-133a-3p, hsa-miR-139-5p, hsa-miR-561-5p, hsa-miR-5582-3p, hsa-miR-326, hsa-miR-595, hsa-miR-4289, hsa-miR-548c-5p,
hsa-miR-7159-3p, hsa-miR-4533, hsa-miR-5089-3p, hsa-miR-128-2-5p, hsa-miR-4791, hsa-miR-3134, hsa-miR-3133, hsa-miR-519e-3p, hsa-miR-4644, hsa-miR-4274, hsa-miR-6780a-5p, hsa-miR-218-5p, hsa-miR-516b-5p, hsa-miR-655-5p, hsa-miR-6768-3p, hsa-miR-143-5p, hsa-miR-331-5p, hsa-miR-183-5p, hsa-miR-4716-3p, hsa-miR-3153, hsa-miR-874-3p, hsa-miR-3646, hsa-miR-4530, hsa-miR-153-5p, hsa-miR-335-5p,
hsa-miR-7106-5p, hsa-miR-3141, hsa-miR-6734-5p, hsa-miR-6869-5p, hsa-miR-4757-5p, hsa-miR-920, hsa-miR-515-3p, hsa-miR-3925-5p, hsa-miR-4690-3p, hsa-miR-6820-3p, hsa-miR-378c, hsa-miR-6757-3p, hsa-miR-4328, hsa-miR-6746-5p, hsa-miR-519b-5p, hsa-miR-3620-5p, hsa-miR-212-3p, hsa-miR-1910-5p, hsa-miR-765, hsa-miR-138-1-3p, hsa-miR-4687-3p, hsa-miR-6090, hsa-miR-518e-5p, hsa-miR-6785-5p, hsa-miR-130a-3p,
hsa-miR-451b, hsa-miR-3130-3p, hsa-miR-525-5p, hsa-miR-548ao-5p, hsa-miR-5003-3p, hsa-miR-4638-5p, hsa-miR-626, hsa-miR-5001-5p, hsa-miR-660-5p, hsa-miR-1268b, hsa-miR-30d-5p, hsa-miR-3175, hsa-miR-6736-3p, hsa-miR-4277, hsa-miR-520d-3p, hsa-miR-6778-5p, hsa-miR-888-3p, hsa-miR-6747-3p, hsa-miR-34a-5p, hsa-miR-5004-3p, hsa-miR-4516, hsa-miR-7161-5p, hsa-miR-2467-5p, hsa-miR-216a-5p, hsa-miR-582-5p,
hsa-miR-642b-5p, hsa-miR-891b, hsa-miR-3680-3p, hsa-miR-365a-5p, hsa-miR-520e-3p, hsa-miR-515-5p, hsa-miR-196a-5p, hsa-miR-6769b-3p, hsa-miR-483-5p, hsa-miR-3678-3p, hsa-miR-6499-3p, hsa-let-7e-5p, hsa-miR-3929, hsa-miR-3619-3p, hsa-miR-6838-5p, hsa-miR-4433b-3p, hsa-miR-877-5p, hsa-miR-6815-3p, hsa-miR-4506, hsa-miR-657, hsa-miR-6747-5p, hsa-miR-7705, hsa-miR-511-3p, hsa-miR-3123, hsa-miR-520c-3p,
hsa-miR-192-5p, hsa-miR-494-3p, hsa-miR-4260, hsa-miR-4286, hsa-miR-10b-3p, hsa-miR-6858-5p, hsa-miR-6738-3p, hsa-miR-4465, hsa-miR-107, hsa-miR-4511, hsa-miR-7973, hsa-miR-1250-3p, hsa-miR-548ax, hsa-miR-143-3p, hsa-miR-5703, hsa-miR-574-5p, hsa-miR-1202, hsa-miR-548f-3p, hsa-miR-6862-5p, hsa-miR-4781-3p, hsa-miR-4534, hsa-miR-1207-3p, hsa-miR-548t-5p, hsa-miR-2116-3p, hsa-miR-6809-3p,
hsa-miR-3666, hsa-miR-5684, hsa-miR-4514, hsa-miR-4301, hsa-miR-4280, hsa-miR-766-3p, hsa-miR-215-5p, hsa-miR-7-2-3p, hsa-miR-1247-3p, hsa-miR-3975, hsa-miR-4695-3p, hsa-miR-185-3p, hsa-miR-4761-3p, hsa-miR-6515-5p, hsa-miR-219b-5p, hsa-miR-6876-3p, hsa-miR-20b-5p, hsa-miR-1246, hsa-miR-6870-5p, hsa-miR-6733-5p, hsa-miR-2355-5p, hsa-miR-548d-3p, hsa-miR-372-3p, hsa-miR-3196, hsa-miR-486-3p,
hsa-miR-301b-3p, hsa-miR-1233-5p, hsa-miR-361-3p, hsa-let-7b-5p, hsa-miR-365b-5p, hsa-miR-548ar-5p, hsa-miR-5583-3p, hsa-miR-214-3p, hsa-miR-18b-3p, hsa-miR-4520-3p, hsa-miR-637, hsa-miR-5580-3p, hsa-miR-5590-3p, hsa-miR-4291, hsa-miR-664b-3p, hsa-miR-7160-5p, hsa-miR-301a-3p, hsa-miR-3622a-3p, hsa-miR-4310, hsa-miR-297, hsa-miR-548ah-5p, hsa-miR-4717-5p, hsa-miR-3115, hsa-miR-542-3p, hsa-miR-887-5p,
hsa-miR-4667-3p, hsa-miR-4525, hsa-miR-4288, hsa-miR-608, hsa-miR-363-5p, hsa-miR-34c-5p, hsa-miR-3978, hsa-miR-6795-5p, hsa-miR-513b-5p, hsa-miR-8065, hsa-miR-4707-5p, hsa-miR-4287, hsa-miR-101-3p, hsa-miR-7154-3p, hsa-miR-506-3p, hsa-miR-4714-5p, hsa-miR-6799-3p, hsa-miR-135a-3p, hsa-miR-4496, hsa-miR-4742-3p, hsa-miR-4780, hsa-miR-4476, hsa-miR-27b-3p, hsa-miR-200c-3p, hsa-miR-127-3p,
hsa-miR-761, hsa-miR-151b, hsa-miR-501-5p, hsa-miR-654-3p, hsa-miR-3655, hsa-miR-1193, hsa-miR-1290, hsa-miR-668-3p, hsa-miR-4804-3p, hsa-miR-3924, hsa-miR-7846-3p, hsa-miR-623, hsa-miR-6798-5p, hsa-miR-4524a-3p, hsa-miR-1231, hsa-miR-642a-5p, hsa-miR-181b-5p, hsa-miR-548f-5p, hsa-miR-4329, hsa-miR-552-3p, hsa-miR-4708-5p, hsa-miR-4772-3p, hsa-miR-1226-3p, hsa-miR-6771-5p, hsa-miR-5196-3p,
hsa-miR-651-5p, hsa-miR-6867-5p, hsa-miR-7113-5p, hsa-miR-4763-3p, hsa-miR-100-5p, hsa-miR-379-3p, hsa-miR-378a-5p, hsa-miR-340-3p, hsa-miR-99b-3p, hsa-miR-18a-5p, hsa-miR-6777-3p, hsa-miR-4711-3p, hsa-miR-302d-3p, hsa-miR-4659b-5p, hsa-miR-5698, hsa-miR-302a-5p, hsa-miR-152-5p, hsa-miR-6832-5p, hsa-miR-938, hsa-miR-32-3p, hsa-miR-6812-3p, hsa-miR-345-5p, hsa-miR-34b-3p, hsa-miR-449b-3p, hsa-miR-4756-5p,
hsa-miR-1260b, hsa-miR-4762-3p, hsa-miR-425-5p, hsa-miR-644a, hsa-miR-6821-3p, hsa-miR-342-3p, hsa-miR-148a-3p, hsa-miR-548ay-3p, hsa-miR-194-5p, hsa-miR-663a, hsa-miR-7108-5p, hsa-miR-5001-3p, hsa-miR-548bb-5p, hsa-miR-518c-5p, hsa-miR-3187-3p, hsa-miR-454-5p, hsa-miR-6073, hsa-miR-106a-5p, hsa-miR-548ak, hsa-miR-505-3p, hsa-miR-432-3p, hsa-miR-187-3p, hsa-miR-539-5p, hsa-miR-6793-5p, hsa-miR-4430,
hsa-miR-6503-3p, hsa-miR-4720-3p, hsa-miR-3065-3p, hsa-miR-497-5p, hsa-miR-8072, hsa-miR-3922-5p, hsa-miR-3180-3p, hsa-miR-4436b-5p, hsa-miR-146a-3p, hsa-miR-211-5p, hsa-miR-3682-3p, hsa-miR-548aw, hsa-miR-33a-5p, hsa-miR-187-5p, hsa-miR-21-5p, hsa-miR-29b-1-5p, hsa-miR-6852-5p, hsa-miR-7107-5p, hsa-miR-3135b, hsa-miR-6833-3p, hsa-miR-4726-5p, hsa-miR-129-5p, hsa-miR-624-3p, hsa-miR-6715a-3p, hsa-miR-4452,
hsa-miR-6752-5p, hsa-miR-504-3p, hsa-miR-5581-3p, hsa-miR-6134, hsa-miR-512-5p, hsa-miR-92b-5p, hsa-miR-128-3p, hsa-miR-4306, hsa-miR-6507-5p, hsa-miR-4685-3p, hsa-miR-8055, hsa-miR-141-5p, hsa-miR-676-5p, hsa-miR-6089, hsa-miR-1468-3p, hsa-miR-2681-5p, hsa-miR-2117, hsa-miR-26b-5p, hsa-miR-4443, hsa-miR-4787-3p, hsa-miR-4261, hsa-miR-4739, hsa-miR-1268a, hsa-miR-6880-5p, hsa-miR-320c,
hsa-miR-363-3p, hsa-miR-548av-5p, hsa-miR-378b, hsa-miR-4697-3p, hsa-miR-31-5p, hsa-miR-1245b-5p, hsa-miR-1470, hsa-miR-4770, hsa-let-7c-5p, hsa-miR-8063, hsa-miR-6879-3p, hsa-miR-5006-3p, hsa-miR-6804-5p, hsa-miR-320d, hsa-miR-3972, hsa-miR-6085, hsa-let-7g-5p, hsa-miR-6811-3p, hsa-miR-2861, hsa-miR-548an, hsa-miR-1303, hsa-miR-92a-2-5p, hsa-miR-1225-3p, hsa-miR-548n, hsa-miR-4662a-5p,
hsa-miR-512-3p, hsa-miR-3650, hsa-miR-652-3p, hsa-miR-4520-2-3p, hsa-miR-6825-5p, hsa-miR-6857-5p, hsa-miR-6512-3p, hsa-miR-6871-3p, hsa-miR-300, hsa-miR-8082, hsa-miR-4314, hsa-miR-5690, hsa-miR-1301-3p, hsa-miR-3664-3p, hsa-miR-1471, hsa-miR-4776-3p, hsa-miR-603, hsa-miR-6749-3p, hsa-miR-551b-5p, hsa-miR-144-3p, hsa-miR-3201, hsa-miR-181c-5p, hsa-miR-4789-3p, hsa-miR-6864-3p, hsa-miR-410-5p,
hsa-miR-188-3p, hsa-miR-373-3p, hsa-miR-5189-5p, hsa-miR-6720-5p, hsa-miR-584-3p, hsa-miR-744-5p, hsa-miR-208b-5p, hsa-miR-605-5p, hsa-miR-1270, hsa-miR-6837-3p, hsa-miR-4324, hsa-miR-26a-5p, hsa-miR-4799-5p, hsa-miR-6850-3p, hsa-miR-541-3p, hsa-miR-371a-3p, hsa-miR-15a-5p, hsa-miR-6787-3p, hsa-miR-4713-5p, hsa-miR-519a-5p, hsa-miR-6765-5p, hsa-miR-924, hsa-miR-340-5p, hsa-miR-1273h-5p, hsa-miR-4640-5p,
hsa-miR-3121-3p, hsa-miR-5006-5p, hsa-miR-6744-3p, hsa-miR-1295a, hsa-miR-629-3p, hsa-miR-5010-5p, hsa-miR-133b, hsa-miR-2277-3p, hsa-miR-6781-3p, hsa-miR-6875-3p, hsa-miR-8087, hsa-miR-25-3p, hsa-miR-3183, hsa-miR-940, hsa-miR-3689f, hsa-miR-6884-5p, hsa-miR-200b-3p, hsa-miR-4252, hsa-miR-516a-3p, hsa-miR-7114-5p, hsa-miR-376a-3p, hsa-miR-5692c, hsa-miR-1271-5p, hsa-miR-185-5p, hsa-miR-1200,
hsa-miR-6843-3p, hsa-miR-4786-5p, hsa-miR-3660, hsa-miR-519d-5p, hsa-miR-29c-3p, hsa-miR-4761-5p, hsa-miR-4777-5p, hsa-miR-548at-5p, hsa-miR-7856-5p, hsa-miR-28-5p, hsa-miR-1827, hsa-miR-1297, hsa-miR-6794-5p, hsa-miR-1914-5p, hsa-miR-5007-3p, hsa-miR-6788-5p, hsa-miR-450b-5p, hsa-miR-19b-2-5p, hsa-miR-527, hsa-miR-4466, hsa-miR-593-5p, hsa-miR-4488, hsa-miR-4724-5p, hsa-miR-4529-5p, hsa-miR-6816-5p,
hsa-miR-4317, hsa-miR-100-3p, hsa-miR-449c-5p, hsa-miR-128-1-5p, hsa-miR-548v, hsa-miR-4423-5p, hsa-miR-19a-5p, hsa-miR-454-3p, hsa-miR-5586-3p, hsa-miR-4723-3p, hsa-miR-23c, hsa-miR-181b-3p, hsa-miR-4500, hsa-miR-6813-5p, hsa-miR-376b-3p, hsa-miR-502-3p, hsa-miR-564, hsa-miR-513c-3p, hsa-miR-4722-3p, hsa-miR-6717-5p, hsa-miR-5589-3p, hsa-miR-3617-3p, hsa-miR-4524b-3p, hsa-miR-378h, hsa-miR-487a-3p,
hsa-miR-93-5p, hsa-miR-4665-5p, hsa-miR-4708-3p, hsa-miR-4432, hsa-miR-7847-3p, hsa-miR-4297, hsa-miR-212-5p, hsa-miR-6776-5p, hsa-miR-544b, hsa-miR-548aa, hsa-miR-181a-5p, hsa-miR-548h-3p, hsa-miR-6727-3p, hsa-miR-767-5p, hsa-miR-4441, hsa-miR-3672, hsa-miR-2682-3p, hsa-miR-200a-3p, hsa-miR-5193, hsa-miR-3617-5p, hsa-miR-122b-5p, hsa-miR-6511a-5p, hsa-miR-186-3p, hsa-miR-5700, hsa-miR-3937,
hsa-miR-4437, hsa-miR-6889-5p, hsa-miR-23a-3p, hsa-miR-5692b, hsa-miR-409-3p, hsa-miR-2467-3p, hsa-miR-5695, hsa-miR-6791-3p, hsa-miR-4753-3p, hsa-miR-130b-3p, hsa-miR-4680-3p, hsa-miR-206, hsa-miR-193a-5p, hsa-miR-330-5p, hsa-miR-8068, hsa-miR-335-3p, hsa-miR-1224-3p, hsa-miR-4498, hsa-miR-2054, hsa-miR-520g-3p, hsa-miR-4779, hsa-miR-490-3p, hsa-miR-6769a-5p, hsa-miR-6829-3p, hsa-miR-548a-3p,
hsa-miR-4732-5p, hsa-miR-6821-5p, hsa-miR-4757-3p, hsa-miR-4447, hsa-miR-1468-5p, hsa-miR-92a-3p, hsa-miR-204-5p, hsa-miR-4308, hsa-miR-182-5p, hsa-miR-4539, hsa-miR-4744, hsa-miR-4521, hsa-miR-6856-5p, hsa-miR-95-5p, hsa-miR-4684-5p, hsa-miR-4688, hsa-miR-548i, hsa-miR-380-3p, hsa-miR-518f-5p, hsa-miR-1197, hsa-miR-196b-5p, hsa-miR-30c-5p, hsa-miR-5190, hsa-miR-3911, hsa-miR-548ap-5p,
hsa-miR-374a-3p, hsa-miR-6772-5p, hsa-miR-2114-5p, hsa-miR-6726-3p, hsa-miR-543, hsa-miR-5196-5p, hsa-miR-3074-5p, hsa-miR-7162-3p, hsa-miR-361-5p, hsa-miR-6849-3p, hsa-miR-658, hsa-miR-378g, hsa-miR-4300, hsa-miR-939-3p, hsa-miR-331-3p, hsa-miR-5195-3p, hsa-miR-5582-5p, hsa-miR-1275, hsa-miR-5003-5p, hsa-miR-4509, hsa-miR-3912-3p, hsa-miR-1206, hsa-miR-548aq-5p, hsa-miR-373-5p, hsa-miR-3662,
hsa-miR-4457, hsa-miR-3659, hsa-miR-607, hsa-miR-649, hsa-miR-1293, hsa-miR-1288-5p, hsa-miR-4524b-5p, hsa-miR-599, hsa-miR-362-3p, hsa-miR-5091, hsa-miR-1243, hsa-miR-23b-3p, hsa-miR-4698, hsa-miR-6509-5p, hsa-miR-4717-3p, hsa-miR-205-5p, hsa-miR-3681-3p, hsa-miR-1277-5p, hsa-miR-1227-5p, hsa-miR-1199-5p, hsa-miR-615-3p, hsa-miR-493-3p, hsa-miR-3191-5p, hsa-miR-216b-5p, hsa-miR-6088,
hsa-miR-5579-3p, hsa-miR-3941, hsa-miR-7152-5p, hsa-miR-6868-3p, hsa-miR-6761-5p, hsa-miR-6807-5p, hsa-miR-4256, hsa-miR-484, hsa-miR-6755-5p, hsa-miR-7157-5p, hsa-miR-3691-3p, hsa-miR-6753-5p, hsa-miR-548am-5p, hsa-miR-6743-5p, hsa-miR-181b-2-3p, hsa-miR-4684-3p, hsa-miR-4528, hsa-miR-3665, hsa-miR-4446-5p, hsa-miR-3132, hsa-miR-4642, hsa-miR-6893-5p, hsa-miR-4803, hsa-miR-4275, hsa-miR-6748-5p,
hsa-miR-103a-3p, hsa-miR-6816-3p, hsa-miR-4691-5p, hsa-miR-5187-5p, hsa-miR-6505-3p, hsa-miR-20a-5p, hsa-miR-5093, hsa-miR-5571-5p, hsa-miR-4638-3p, hsa-miR-6760-3p, hsa-miR-2278, hsa-miR-4262, hsa-miR-6501-3p, hsa-miR-4486, hsa-miR-6756-5p, hsa-miR-3606-3p, hsa-miR-449a, hsa-miR-5004-5p, hsa-miR-99b-5p, hsa-miR-5586-5p, hsa-miR-4492, hsa-miR-214-5p, hsa-miR-1260a, hsa-miR-181a-2-3p, hsa-miR-3689b-3p,
hsa-miR-1299, hsa-miR-548l, hsa-miR-634, hsa-miR-6886-3p, hsa-miR-508-5p, hsa-miR-3126-5p, hsa-miR-203a-3p, hsa-miR-4755-5p, hsa-miR-30e-5p, hsa-miR-3202, hsa-miR-3121-5p, hsa-miR-18b-5p, hsa-miR-450a-2-3p, hsa-miR-5047, hsa-miR-6733-3p, hsa-miR-1304-3p, hsa-miR-1321, hsa-miR-6848-3p, hsa-miR-3190-3p, hsa-miR-6866-3p, hsa-miR-4710, hsa-miR-4689, hsa-miR-496, hsa-miR-510-3p, hsa-miR-6742-3p,
hsa-miR-6892-3p, hsa-miR-5680, hsa-miR-548t-3p, hsa-miR-302a-3p, hsa-miR-937-5p, hsa-miR-8059, hsa-miR-1234-3p, hsa-miR-4531, hsa-miR-1233-3p, hsa-miR-4659a-3p, hsa-miR-29b-3p, hsa-miR-1-3p, hsa-miR-6894-5p, hsa-miR-4503, hsa-miR-3611, hsa-miR-223-5p, hsa-miR-4802-3p, hsa-miR-3682-5p, hsa-miR-7113-3p, hsa-miR-3910, hsa-miR-4471, hsa-miR-3934-5p, hsa-miR-6763-5p, hsa-miR-548j-5p, hsa-miR-4664-5p,
hsa-miR-27a-3p, hsa-miR-1295b-5p, hsa-miR-769-5p, hsa-miR-497-3p, hsa-miR-1227-3p, hsa-miR-29b-2-5p, hsa-miR-4295, hsa-miR-589-5p, hsa-miR-1910-3p, hsa-miR-4793-5p, hsa-miR-125a-5p, hsa-miR-516b-3p, hsa-miR-6786-3p, hsa-miR-6793-3p, hsa-miR-3960, hsa-miR-1249-5p, hsa-miR-544a, hsa-miR-4786-3p, hsa-miR-6126, hsa-miR-3679-3p, hsa-miR-4653-3p, hsa-miR-3614-3p, hsa-miR-219b-3p, hsa-miR-584-5p, hsa-miR-10b-5p,
hsa-miR-4526, hsa-miR-548az-3p, hsa-miR-3689c, hsa-miR-372-5p, hsa-miR-302c-3p, hsa-miR-6797-5p, hsa-miR-6500-3p, hsa-miR-4743-3p, hsa-miR-6831-3p, hsa-miR-4473, hsa-let-7d-5p, hsa-miR-191-3p, hsa-miR-3186-5p, hsa-miR-3152-5p, hsa-miR-99a-5p, hsa-miR-6882-5p, hsa-miR-8073, hsa-miR-4696, hsa-miR-147a, hsa-miR-579-3p, hsa-miR-7109-5p, hsa-miR-4294, hsa-miR-183-3p, hsa-miR-4635, hsa-miR-6086,
hsa-miR-3188, hsa-miR-596, hsa-miR-6830-5p, hsa-miR-6891-3p, hsa-miR-1913, hsa-miR-1255a, hsa-miR-4483, hsa-miR-548c-3p, hsa-miR-4753-5p, hsa-miR-548w, hsa-miR-557, hsa-miR-375-3p, hsa-miR-3936, hsa-miR-152-3p, hsa-miR-5186, hsa-miR-4271, hsa-miR-507, hsa-miR-208a-5p, hsa-miR-514b-5p, hsa-miR-6132, hsa-miR-17-5p, hsa-miR-4699-5p, hsa-miR-643, hsa-miR-3678-5p, hsa-miR-6799-5p,
hsa-miR-142-5p, hsa-miR-4722-5p, hsa-miR-6510-3p, hsa-miR-744-3p, hsa-miR-4652-3p, hsa-miR-4474-3p, hsa-miR-222-3p, hsa-miR-409-5p, hsa-miR-3674, hsa-miR-365b-3p, hsa-miR-6835-5p, hsa-miR-5591-3p, hsa-miR-4773, hsa-miR-8053, hsa-miR-1237-3p, hsa-miR-6762-5p, hsa-miR-6829-5p, hsa-miR-8077, hsa-miR-4330, hsa-miR-1285-3p, hsa-miR-548ap-3p, hsa-miR-4703-3p, hsa-miR-6827-5p, hsa-miR-7976, hsa-miR-6507-3p,
hsa-miR-365a-3p, hsa-miR-3942-3p, hsa-miR-4464, hsa-miR-5192, hsa-miR-874-5p, hsa-miR-374a-5p, hsa-miR-3671, hsa-miR-4797-5p, hsa-miR-17-3p, hsa-miR-4801, hsa-miR-369-3p, hsa-miR-6813-3p, hsa-miR-4796-3p, hsa-miR-33b-5p, hsa-miR-374b-5p, hsa-miR-29a-3p, hsa-miR-4434, hsa-miR-6838-3p, hsa-miR-6763-3p, hsa-let-7i-5p, hsa-miR-1912-3p, hsa-miR-3117-3p, hsa-miR-323a-3p, hsa-miR-6877-5p, hsa-miR-1296-5p,
hsa-miR-3184-5p, hsa-miR-6858-3p, hsa-miR-3187-5p, hsa-miR-642a-3p, hsa-miR-3064-3p, hsa-miR-96-5p, hsa-miR-587, hsa-miR-5589-5p, hsa-miR-188-5p, hsa-miR-6887-5p, hsa-miR-137-3p, hsa-miR-136-3p, hsa-miR-198, hsa-miR-5094, hsa-miR-6817-3p, hsa-miR-4480, hsa-miR-9-3p, hsa-miR-411-3p, hsa-miR-450a-1-3p, hsa-miR-7150, hsa-miR-4784, hsa-miR-7-5p, hsa-miR-5584-5p, hsa-miR-590-3p, hsa-miR-1976,
hsa-miR-524-3p, hsa-miR-8076, hsa-miR-25-5p, hsa-miR-378f, hsa-miR-653-5p, hsa-miR-3140-3p, hsa-miR-498-5p, hsa-miR-4468, hsa-miR-523-5p, hsa-miR-6818-3p, hsa-miR-136-5p, hsa-miR-449b-5p, hsa-miR-4747-5p, hsa-miR-6773-3p, hsa-miR-526a-5p, hsa-miR-5587-5p, hsa-miR-6877-3p, hsa-miR-4683, hsa-miR-377-5p, hsa-miR-6810-5p, hsa-miR-302e, hsa-miR-4719, hsa-miR-1183, hsa-miR-769-3p, hsa-miR-371b-3p,
hsa-miR-93-3p, hsa-miR-6846-3p, hsa-miR-451a, hsa-miR-9500, hsa-miR-513c-5p, hsa-miR-513a-5p, hsa-miR-6836-5p, hsa-miR-6783-3p, hsa-miR-609, hsa-miR-5588-3p, hsa-miR-7153-5p, hsa-miR-570-3p, hsa-miR-1237-5p, hsa-miR-4659b-3p, hsa-miR-210-3p, hsa-miR-519d-3p, hsa-miR-20b-3p, hsa-miR-4774-3p, hsa-miR-1343-3p, hsa-miR-4472, hsa-miR-151a-5p, hsa-miR-148b-3p, hsa-miR-718, hsa-miR-4292, hsa-miR-4269,
hsa-miR-661, hsa-miR-4484, hsa-miR-324-3p, hsa-miR-4712-3p, hsa-miR-6744-5p, hsa-miR-6791-5p, hsa-miR-1207-5p, hsa-miR-4668-5p, hsa-miR-759, hsa-miR-7151-3p, hsa-miR-605-3p, hsa-miR-6765-3p, hsa-miR-195-5p, hsa-miR-1226-5p, hsa-miR-4645-3p, hsa-miR-342-5p, hsa-miR-425-3p, hsa-miR-193a-3p, hsa-miR-3160-5p, hsa-miR-4772-5p, hsa-miR-4519, hsa-miR-6853-5p, hsa-miR-6890-3p, hsa-miR-7977, hsa-miR-125b-5p,
hsa-miR-6758-5p, hsa-miR-4251, hsa-miR-378d, hsa-miR-184, hsa-miR-124-3p, hsa-miR-4682, hsa-miR-764, hsa-miR-302b-3p, hsa-miR-490-5p, hsa-miR-4458, hsa-miR-500b-3p, hsa-miR-6780b-3p, hsa-miR-3148, hsa-miR-199a-5p, hsa-miR-5693, hsa-miR-548z, hsa-miR-873-3p

microRNA set: Platelet activation
